Organism: Homo sapiens
Source: DoRothEA, low-confidence levels D and E
Confidence scale: A (highest, curated) to E (lowest, predicted from motifs or co-expression)

Confidence E, positive mode of regulation (30):
- PRPF40B (pre-mRNA processing factor 40B)
- RPAP2 (RNA polymerase II associated protein 2)
- FAN1 (FANCD2 and FANCI associated nuclease 1)
- SMG1 (SMG1 nonsense mediated mRNA decay associated PI3K related kinase)
- ZNF808 (zinc finger protein 808)
- NFATC3 (nuclear factor of activated T cells 3)
- KMT2D (lysine methyltransferase 2D)
- ZNF417 (zinc finger protein 417)
- SRCAP (Snf2 related CREBBP activator protein)
- ZBED6 (zinc finger BED-type containing 6)
- ZNF737 (zinc finger protein 737)
- ZNF585A (zinc finger protein 585A)
- UBXN7 (UBX domain protein 7)
- DIDO1 (death inducer-obliterator 1)
- MGA (MAX dimerization protein MGA)
- ZNF354C (zinc finger protein 354C)
- GOLGA8R (golgin A8 family member R)
- ZNF45 (zinc finger protein 45)
- ZNF230 (zinc finger protein 230)
- MPHOSPH9 (M-phase phosphoprotein 9)
- ZNF891 (zinc finger protein 891)
- MICAL3 (microtubule associated monooxygenase, calponin and LIM domain containing 3)
- SHPRH (SNF2 histone linker PHD RING helicase)
- SMARCC2 (SWI/SNF related BAF chromatin remodeling complex subunit C2)
- ZNF573 (zinc finger protein 573)
- SLC71A3P (solute carrier family 71 member 3, pseudogene)
- ZNF619 (zinc finger protein 619)
- ZNF81 (zinc finger protein 81)
- ZNF234 (zinc finger protein 234)
- KIAA1328 (KIAA1328)

Transcription factor: ZNF221 (zinc finger protein 221)
